Organism: Homo sapiens
Source: Enrichr library DisGeNET
Set type: genes associated with a disease
Resource: https://www.disgenet.org

Genes (11):
CXCL8, GLA, IL10, IL6, SCN10A, SCN11A, SCN9A, TLX2, TNF, TRPA1, TTR

Gene list: Small Fiber Neuropathy
